Factor: ZNF221 (zinc finger protein 221)
Species: Homo sapiens
Database: ChIP-Atlas target genes
Method: ChIP-seq peaks within 1 kb of the transcription start site, averaged over public experiments; at most 1,000 genes are listed

Genes ranked by mean peak score (1000):
NPAS4, XKR7, IQSEC3, INSM2, RAB37, MTRNR2L2, HTR5A, CHGB, CELSR3, H4C12, RANBP3, CPLX2, GLRA1, L1CAM, BARHL1, MTRNR2L8, HPCA, KDM3A, LHFPL5, LEMD3, GDAP1L1, EXD1, CHP1, SPOP, CDIP1,
EPHA10, GCFC2, H4C11, SLC39A3, ZFYVE27, IKZF3, PTPRN, AATF, ZSCAN30, ENOSF1, NPPB, RBM28, VGF, POLR2J3, SNAP25, EVI5, KATNA1, ODC1, ABCC6, OGDHL, SVOP, MTF2, PCNA, TPH2, CTDSPL,
SCFD1, HDAC2, HEMK2, RNF130, TMEM181, PTPRS, CDCA7, MAPK8IP2, UBE2Q1, SLC7A6OS, PRMT7, DTD2, CCDC92B, ANKRD36C, UTP11, SLC12A5, FANCL, ACTL6B, NEURL2, CTSA, NRSN1, ANKRD36, NTSR2, CHRM4, STMN3,
PMVK, WDR36, DDX1, VWC2L, UNC80, VPS29, RAD9B, E2F6, NDUFS7, KANSL3, CEP295, ZC3H6, MARCHF4, AIP, RABGGTA, RPL31, SCGN, HBQ1, RFC1, TENT4A, IPO4, HES3, USP14, SLC25A21, NOC3L,
DCP1A, GRM1, DNAJC6, ZCCHC3, CNTRL, C5, CENPA, ANK1, SAYSD1, TIGD1, EIF4E2, PGRMC2, TEX14, RAD51C, SST, TINF2, PMS2, AIMP2, TPRKB, SLC25A10, ZNF292, PIK3R3, PEX3, ADAT2, ABCA3,
TMEM18, SCAND1, SMARCD2, CMTR2, MIA2, SCAMP5, GTF3C3, CHGA, RSPH3, BAIAP2, LMCD1, SRP19, NDUFAF5, ESF1, H4C15, H4C14, HS3ST2, PRKDC, MRPL3, MCM4, SRRM3, GFOD2, PGBD5, MED23, AKAP11,
TCAIM, METTL9, ESYT3, CYB5R4, CNPY3, USPL1, LRP2BP, HMGB1, ANKRD37, FAM227B, DTWD1, CKLF-CMTM1, CKLF, MRPL44, WDR35, RPS7, SLBP, PSMD3, MFF, IRF9, USP37, CNOT9, TCFL5, NSUN5, BCL7B,
CCDC88A, H4C3, CHRNB2, AGPS, G2E3, PHF20, EPM2A, SCAPER, MRPL45, TBC1D15, TMA16, FUS, NME1-NME2, NME1, HSPE1-MOB4, HSPE1, HSPD1, KCNK12, EZH1, CASC3, RMND5A, DHRS4L2, POLR3E, HEATR5A, PTP4A2,
TOMM34, TM9SF1, NID1, STX16, PDE1C, TMX3, PLEKHM3, CCDC102B, VRK2, AARS2, WTAP, SOD2, LTV1, ANKAR, ITPRID2, TTPAL, STAT1, HEXA, HDAC4, NPRL2, CYB561D2, CRLS1, PDE4C, GINS1, EBAG9,
CERS6, HECTD1, KCNB1, PPP1R3C, GPR6, SNRPB, POLE4, PTDSS1, MTERF3, TUBGCP3, LCLAT1, NMS, CDC16, LUC7L, CBFA2T2, TRMT6, TRAPPC6B, RUNDC3A, MCM8, ALKBH2, NRL, DCAF11, NOL7, CCNC, CCDC107,
NUP54, ACTR3, NUBP1, RBM45, LRRC59, CCNL1, NHLRC1, USP4, MXD1, ATP5F1E, VTA1, SPAG4, NUF2, NMBR, SULT1A4, SULT1A3, RBM12, FBXL17, CPNE1, MSL2, STK25, PAQR4, NBPF1, RPL37, AP3B2,
WDR74, H4C8, AKAP10, RNASEH1, INTS2, ZNRF2, LDHA, NET1, CRH, SEC14L1, SRP54, PNPT1, DHDDS, RBL1, DNAJC11, BRMS1L, SDR39U1, CISD1, VPS16, PCED1A, USP40, DPY19L4, TRIP4, PC, NCOA3,
CDK5RAP1, RAD50, PRORP, PPP2R3C, MBIP, GTF2H2C, EIF3CL, EIF3C, THUMPD3, MMP24, DCLRE1C, SRSF1, IQCB1, EAF2, PSMD7, HAAO, E2F3, DDX18, MOB4, NHEJ1, ATIC, RPL5, RIOK2, NOB1, H4C4,
UQCC2, ZNF473, VRK3, PRMT5, MARCHF7, KCTD13, HAUS4, TIPIN, SNF8, IST1, CPNE4, ARL6IP1, CPQ, ZCCHC7, ZBTB45, TMEM186, PMM2, GPR78, CPPED1, STT3B, SMG1, C10orf88, RNF103-CHMP3, RRN3, SRSF3,
ZNF337, POLR3D, RPS3A, CFAP20, EIF2D, TMEM242, KAT5, SF3A2, PLEKHJ1, GTF2H2, MAP2K2, MTIF2, MCM6, LOC112694756, CITED2, ACYP2, TATDN3, SGTA, NSL1, LATS1, EAPP, ZFP1, SSBP1, ZSCAN12, THUMPD2,
SLC25A36, RPL37A, SLC35A3, LSM2, TNS1, RMDN2, KIF2A, ZSCAN26, ZNF843, HMGN3, GDAP1, TEX10, SPHK1, PET117, MED31, KAT14, DHRS4, C17orf100, GPR158, EEA1, TTC21B, DYNLT2, PALB2, NABP1, ERMARD,
DCTN5, CTXN2, AEBP2, SMC3, RBM18, MRRF, MYH7B, GSS, ZNF219, COMMD1, RAE1, NAGK, SUPT7L, SLC4A1AP, SCAF11, PBLD, HNRNPH3, GRM2, ZFPM1, TMEM230, NR1D1, EPB41L4B, SNRPB2, RANBP2, FAM177A1,
DHX40, COMMD2, STX18, PPM1D, KRI1, G6PC3, AP1G2, SETD6, NFATC3, C14orf119, ACIN1, NDUFAF1, SLX9, ARL14EP, ZC3H7A, EXOSC6, ZNF451, TRA2B, NOLC1, GTF2H2C_2, PSMF1, GJA10, WASHC2C, STK4, AAR2,
DYNLRB2, ESD, UFL1, DCPS, COPS7A, SF3B6, SEZ6, KCTD5, FAM228B, TMEM14B, PLK3, MCM3, TASOR, SGF29, FAM117B, WDR89, TOP1, TMEM268, SUPT3H, SLC30A6, GMCL1, DDX56, ATG10, RBM34, PTGES3,
PHF1, NME6, U2SURP, TRIM44, ACSL6, SLC35B3, SEC23A, FOXN2, BMS1, PCSK1, GNPDA2, CLK1, CIMIP6, ACAD9, TUBA1B, PIGF, CRIPT, APMAP, ZNF425, ZNF398, HNRNPC, MIS18BP1, ALCAM, TFRC, CSTF1,
CFDP1, AURKA, THNSL1, OLA1, IMPDH2, SUGP2, RETSAT, NANP, ARMC6, TJAP1, CTR9, ANO10, ABHD5, ABCB6, PRKRA, PJVK, INTS12, GSTCD, GOPC, PABPN1, EFCAB13, WDHD1, SRSF7, SOCS4, PRR3,
GNL1, ZCCHC4, PLS1, MTX2, ASPH, SP5, MRPL38, NOL10, EEF1AKMT1, RPS15, NCOA7, HLTF, HERPUD1, IFT38, CCDC83, ANKRD36B, KIF16B, XYLB, TRPC4AP, MSH5, WASHC2A, SMPD3, PLD3, C19orf47, RPS15A,
PUM2, OXA1L, TSLIG3A, CCDC66, SYP, TIMM21, SRSF6, NFYB, FBXO15, DRG2, ASCC1, ANAPC16, RAMAC, ELOVL1, C7orf25, ALG1, RNF149, SF3A3, RSL1D1, RPL23, MTMR2, TRIM25, MFAP3, FBXO4, FAM114A2,
AQR, TTC28, GALK2, PPP4R3A, UTS2R, TOB2, NUS1, USP32, TOMM5, KIAA1586, CYP20A1, UNC50, DIABLO, COA5, RWDD1, POLR3G, MBLAC2, FANCA, TMEM106B, TBC1D32, SEZ6L2, NOP58, HBS1L, EIF4A3, EIF2B3,
ASPHD1, POLG, PTPN4, POLR1B, SLC35F5, PNPO, UBFD1, TTI1, SRFBP1, RPRD1B, EARS2, ZNF420, AP3S2, IMP4, VMA22, RPIA, PPP4R3B, POLR2C, PDRG1, NOP14, GRK4, CETN3, XKR9, SLC45A4, SDHAF3,
LACTB2, IFNAR1, COQ9, CIAPIN1, AMZ2, ZNF23, ZER1, TGOLN2, SRSF2, PCK2, PANK2, OXSM, NGLY1, NDUFA12, MFSD11, ANKEF1, ZNF391, LIMS1, FMNL3, COPB1, ASAH2B, TBC1D13, SNRPD1, CHD8, VMP1,
TRIM37, PTRH2, YARS1, TMEM14A, S100PBP, COG7, AK2, VCPKMT, DNA2, CCT4, SURF6, NUP62, LRP6, IL4I1, GSR, ATF5, ZC3H15, UBOX5, POT1, KLHL27, H4C5, FASTKD5, TIMELESS, OPRM1, MMP15,
EMC9, CCDC43, DBP, ZNF343, SIRT1, MEMO1, DIAPH1, PARP2, NUP153, L3HYPDH, JKAMP, CTNNB1, ZKSCAN8, THTPA, KLHL9, CBFB, SRARP, ASNSD1, ASDURF, TRMT61B, TANK, POLR1H, IDH3B, DNAJC10, PRKN,
PACRG, NADK2, GEMIN2, EXOC7, GLS2, C19orf53, ZNF644, RMND1, MDM4, PEX39, DCPH1, POFUT3, AKAP19, NDUFS3, KBTBD4, UGGT1, TRIP11, SLC24A1, RIOK1, ORC4, MBD5, INTS14, CAGE1, ATR, AGGF1,
UBE2D3, KDM8, EFTUD2, CISD2, DNAAF19, AHCY, CDC50A, MMAA, IARS1, TMEM169, PECR, NCAPG, ELOVL3, DDX5, ZNF322, ZBTB9, SCG3, MRPS23, TNFRSF21, NUCLEOLIN, MRPL39, MANBAL, DYRK4, RPL22L1, RBBP9,
MITD1, KRR1, FAM133B, SLC9B1, MAVS, HMGA1, FRA10AC1, BCL2L2-PABPN1, BCL2L2, ZYX, SLC44A1, RAP1GAP, CENPC, CEBPZ, STARD9, PIKFYVE, FBXW8, UQCC1, RPS10-NUDT3, RPS10, RAB5IF, L2HGDH, KDM1A, HM13, DPY30,
DMAC2L, MSH2, ESCO1, DSN1, WDR62, THAP8, UQCC5, PIP4P1, HINT3, CLVS1, ZNF180, GINS3, DUS3L, ATP5MC2, TM2D1, RPP21, NEU4, C6orf89, ATAD2, SLC25A13, EBNA1BP2, CFAP57, ZNF286A, RPTOR, P4HA1,
LRIF1, DHRS4L1, ZFAND4, TMEM106C, SAMD4B, MED4, GZF1, ZNG1A, C2orf69, ACSL3, SECISBP2L, SDHAF4, MDP1, MC1R, DDX19B, DARS1, CTDP1, CDK5RAP3, TTC23L, MSH6, GOSR2, CYCS, PODXL2, RMP64, CALM2,
ABCF1, ZNF280C, TDP2, SULT6B1, RGS2, REXO5, PPP1R11, MRM3, GLOD4, FBXO33, TSLIG3B, ERI2, CEBPZOS, ANAPC11, ALYREF, ACOT13, RPS3, PSME3, COCH, VPS33A, WBP2, WAC, TTC6, TRIM67, RRP9,
PARP3, MAD2L1BP, FOXA1, CCDC59, ATP5MC3, ZNF335, PGBD2, H4C2, GLG1, CHMP7, CCT2, UBE2S, TACO1, STEAP2, NAA20, HNRNPF, HIBCH, GATAD2A, MRPS15, LDAH, HINFP, GTPBP10, GORASP2, BUD13, WDFY1,
TTLL4, PCNX4, NOP9, LAPTM4A, FUCA2, DHRS1, DELE1, COQ5, ALG10B, TAOK2, PNN, MRPL27, MRPL17, FRG1, EME1, SMIM26, SEH1L, MTHFD1, MLH3, MAP3K3, CCDC6, UBR4, TCP1, RPF2, PDE12,
NUTM1, NOP10, MRPL18, COPS8, SPRYD4, SERINC3, ORAI3, NOL11, MAP2K7, RTTN, ID2, HLA-A, CWC25, COPS7B, TSEN54, TCF12, NPDC1, DNAJC19, CASKIN2, TBCB, RPS6, PTRHD1, PRLHR, POLR2I, CENPO,
ROMO1, PRRC2B, NFS1, HNF4G, ARMC1, PSAP, DNAH14, ZNF248, WDR33, FAABTP, SRP68, SNRPE, RAD9A, NACA, WDR11, PMS1, ORMDL1, ITGB3BP, EFCAB7, DBI, CCZ1B, C2orf76, ATP7B, ALG11, ITPR1,
FBXO5, DR1, CBX1, YEATS4, TRDMT1, THOC3, RMDN1, MCOLN1, HNRNPDL, GIPC1, ENOPH1, EIF1, PYROXD2, PRICKLE4, FRS3, ARLN, PLLP, NFKBIA, CLCC1, ATAD2B, TAF7, SEC62, PHF10, PA2G4, DUS2,
DDX28, MTRFR, STAT3, PMPCB, APOA2, AKR1A1, KIFC1, ATXN7L3B, ZNF397, USP42, H1-4, ZNF790, ZNF184, SEC24A, MRNIP, GNE, CHEK1, ZNF3, GHDC, EPB41L5, CDC27, REX1BD, PSMA6, FAHD2A, DUSP28
